GPC6-AS1
Homo sapiens, Enrichr library lncHUB lncRNA Co-Expression

Set type: genes whose expression correlates most with the named gene across public RNA-seq samples
Resource: https://amp.pharm.mssm.edu/lnchub/

Genes (100):
INTS6, WDR74, ZNF451, VPS13C, PLCZ1, RNF152, ZNF891, YAF2, CD200R1L, GCNT7, LIN7A, C11orf65, NKTR, TAS2R31, NFAT5, PLEKHA3, ANKRD36, ELOA2, TEX12, SHPRH, OR1B1, N4BP2L2, DNAJB14, GDAP2, GPC6,
AGO3, HAPSTR1, RGS17, CCDC144A, EBLN2, TAS2R39, NABP1, SPDYE1, WDPCP, GPR18, FNDC3B, ACTR3C, ZNF780B, BRWD1, ELOA3BP, MBD5, SPDYE5, GPRIN3, TAS2R46, RC3H1, ZNF546, TAS2R30, ANKRD36B, SNX13, CHORDC1,
ANKAR, INO80D, OR2D3, ADAM20, ZNF717, ZNF852, ELOA3DP, SLC30A7, DGKH, STPG2, OCLM, DGKI, PHC3, MAN2A1, GPR52, TMEM161B, MOB1B, OR1L4, SUMO4, SPMIP2, SLC16A7, B3GALT2, UBN2, TAS2R20, TAS2R13,
VMP1, TAS2R50, SYT10, ANKRD61, WFDC13, GPR82, SPINT4, ANKRD36C, POU5F2, CUL5, NOTCH2NLA, ZNF292, ZNF91, BLID, MYSM1, DSPP, ZNF493, TAS2R19, TM4SF5, TYW5, SPDYE16, LPP, ZBTB20, ZNF460, USP45
